Organism: Mus musculus
Source: DoRothEA
Confidence scale: A (highest, curated) to E (lowest, predicted from motifs or co-expression)

Confidence C, negative mode of regulation (19):
Dnajc6, Trpv4, Tbxas1, Muc4, Sgk1, Ncs1, Sult2b1, Zbtb35, Usp31, Kcnb1, Akap9, Snx8, Clec16a, Csmd2, Adck1, Rb1cc1, Crtc1, Otud3, Fcho1

Transcription factor: Zfp24 (zinc finger protein 24)
